Transcription factor: PURG (purine rich element binding protein G)
Species: Homo sapiens
Database: ChEA3 tissue library, liver
Content: genes co-expressed with the factor in samples of this tissue

Co-expressed genes (300):
EML1, RP11-111F5.2, PNMA8B, RP11-170N16.2, CTD-2182N23.1, MTND2P6, TAS2R40, RP11-1134I14.6, CCNL2P1, ASB10, BTF3P15, FCGR1CP, CIB3, AGGF1P1, RPL35AP31, RP11-758N13.3, TSEN15P2, APOOL, FHL3, TRAV29DV5, TRAV38-2DV8, GPM6A, RP11-144G6.13, CD1E, TMTC3,
PLN, RPSAP44, HNRNPCP6, MEIKIN, ZNF302, AGGF1P2, CLLU1-AS1, ANKRD34A, HOXA2, IGHEP2, RP11-345J4.1, RP11-318A15.7, RBM43P1, TTC21A, BTF3P8, XXBAC-BPG541D20.6, KCNA1, RP11-157G21.2, CYP27C1, ARHGEF33, CLCN1, TNRC18P2, ZNF557, OR51E1, RP11-451J24.1,
IGKV1-13, ALKAL1, TRAV13-2, CTD-3107M8.2, FBXL9P, RP3-395C13.1, NECAP2, RP11-38C17.1, ZNF81, HLA-DRB7, ACTRT1, CR2, B3GLCT, RNF17, IQCF1, AC019181.3, BMX, THAP8, CTD-2165H16.3, MTCYBP16, RPS2P24, MFAP1P1, XXBAC-BCX360G3.2, XXBAC-BPG554J19.2, HUS1B,
SNX21, LCMT2, BP-21201H5.1, TRBV23-1, PDE1B, RFTN2, GMCL1P2, RPL7P13, RAB38, RP11-57G10.1, C17orf100, SUSD5, SPATA4, RP11-529J17.3, GRAP, PIK3CA, MINAR1, HTR3C, MTND4LP5, MYADML, TYR, NEPNP, THEMIS, TAF1L, RP11-483K5.2,
SLCO5A1, KBTBD12, EFCAB6, EXTL2, RPL5P11, NDUFAF4P1, ZNF570, TRBV6-4, LDAH, BTBD7P1, CLEC14A, MTND2P8, AC083873.4, RP11-292B8.2, RPL3P10, UBE2D1, AFAP1L1, CPT1C, AC013262.1, P3H1, RP11-309L24.6, NXPE3, MAMDC2, DNAJC18, ABC13-47488600E17.1,
RP11-108B14.4, FCER2, PRR19, CIPC, ATP5PBP3, RP11-90H3.1, ASB2, CAMKK1, BTF3L4P3, VN1R105P, ASNSP4, AKR1B1P7, RP11-548K12.12, AC010150.1, RP11-851M3.1, IGBP1P4, PHACTR2, BNIP3P37, RP11-719L21.1, RPL35P8, REM1, CTC-232P5.4, IGKV2-4, AC098614.2, RP11-953B20.2,
S1PR1, CTD-2522B17.8, ARMCX2, NANOS3, DPH7, CENPCP1, RP9P, AC012314.19, SIT1, MINDY4, MTCO3P13, PLD6, ERG, WDR75, RP11-621K7.1, RP13-93L13.2, CCR10, FRG2, SLC25A35, ACTA2, PCBP3, RP11-927P21.7, RPL9P5, RPL7AP73, RP11-75L1.2,
THAP5P1, RP11-165H4.2, CNPY4, AC091654.7, DZIP1, ZNF280C, ZFP69B, IGHV1-46, PPIAP33, RBM12, ZNF106, FCRLB, NXT2, RP11-382A20.3, CALCRL, RP11-230C9.1, CTA-351J1.1, RP11-24C14.1, CD6, OR6R2P, GS1-388B5.4, ZNF184, FIBIN, CUL2, SESN1,
SOCS5, CDC73, WDR53, PLA2G5, PHIP, RP11-613M10.8, AC005363.9, ZDHHC13, HELQ, RPL23AP96, RPL5P15, RPL5P33, IRAG1, PLCB4, RPL34P26, RP11-356M20.2, CHCHD2P11, RNF2, CD300C, RP11-34E5.4, GTF2IRD1P1, CALHM2, MTND1P2, CTXN1, MTCYBP7,
SPATA32, RPL12P1, KBTBD2, ADAT3, FHOD1, UVRAG, CDK20, IGKV2OR2-1, KCNS3, LPAR6, CAPN9, CTB-50L17.2, ZNF544, GNG10, FAM167B, POTEG, GTF2F2P1, FKBP9, CEP112, PCDHA12, LIN52, PDE6G, SGCD, RP11-568J23.1, DNAJB4,
TVP23C-CDRT4, NPM1P41, LUZP2, RP11-927P21.5, ZNF157, RP11-793I11.1, TPMTP2, CCDC102B, IGHV3-43, CAMK4, MTND4P12, RP11-302M6.4, PRSS40A, KITLG, GPATCH1, SCN4B, MILR1, CCR7, TCEAL7, CHSY1, FGD5P1, F2R, CTD-2345M20.2, TOMM20P3, CXorf58,
RAMP2, ZNF48, RPS7P5, ATG16L1, FBXO30, RP11-665C16.8, EPB41L3, ZNF646, LRRC37A13P, CFAP43, IMPG2, CD93, SUMO4, FKBP1A, OLFML2A, POGLUT3, IL33, ACOX3, RP11-229M1.2, CIART, UTP20, HNRNPA1L2, POPDC1, RAPGEF3, PRSS35
